# SIX3 (SIX homeobox 3)

Organism: Homo sapiens
Source: ChEA3 tissue library, lymphatic
Content: genes co-expressed with the factor in samples of this tissue

Co-expressed genes (300):
TPMTP1, CCDC74BP1, HRH4, RP11-104G3.7, ERVFRD-3, RAB1C, G6PC2, SYS1-DBNDD2, TAGLN2P1, KRT8P48, RP4-778K6.1, RP11-39C10.1, HNRNPA3P4, RPL7P32, RP11-488C13.1, WIZP1, AC005488.11, RP11-438L7.3, MTND5P24, RP11-290L1.4, RPL5P4, XXBAC-BPG541D20.6, AC007229.3, PGPEP1L, MXRA5Y,
BRD7P4, XXBAC-BCX360G3.2, XXBAC-BPG554J19.2, VN1R2, TCEA1P4, NIFKP4, ATP8A2P2, MCEMP1, LIPN, RP11-177C12.1, CDSN, PLEKHA3P1, AGBL3, NUS1P1, NPM1P33, ANKRD34A, TMEM11, PLPPR3, RLIMP2, TMEM169, SMIM1, CH17-64J14.4, CYP4F22, TMEM213, RSPH4A,
INSYN2A, MIEF2, ZNF716, AC006014.8, TESMIN, MTCO1P2, URAHP, MSS51, LLNLF-173C4.1, PIGHP1, AC069368.3, KREMEN1, DOK7, DIABLO, SYN3, GALNT17, FOXF2, DORIP1, CTD-2006C1.13, MRPL37P1, ST20, C1orf167, GAS2, KIF3A, KLHL2P1,
CTD-2207L17.1, RP11-514O12.4, GPR141, DOCK8-AS1, RASGRP4, TMEM267, RP11-175P13.3, C1orf52, RP11-93O17.2, CTAGE15, PPP1R14D, SLC16A12, ELP4, LLNLF-173C4.2, HOXD4, DIXDC1, RPL23AP7, PGR, ASB18, ASPDH, MACIR, ERN2, ADGRE4P, RAB3D, ZNF197,
PMS2P7, EID2B, REM2, SLC36A4, GS1-124K5.12, TYW1B, IGLV1-36, DSTYK, COL9A1, RP11-124D2.7, ABC13-47656900H15.1, IFITM10, GPR157, OR5AK4P, HSD17B1, ZSCAN22, RP11-326A19.5, SLC49A4, STAG3L1, GDPD1, PSTK, EFL1P1, SPPL2A, PRSS27, TMEM126A,
PMS2P1, ACOT1, RAB6B, LCN15, MPP4, RP11-212P7.1, TMEM170B, RP11-124L9.6, TP53I3, PPOX, IL10RB, LMTK2, AREL1, STK40, RP11-453N18.1, H3P6, ESYT3, TANGO2, NT5C2, CCDC198, RP11-648O15.1, FBXW11, NPAS3, RP1-76C18.1, AURKC,
PRELID3A, C1DP1, SAC3D1, CFAP157, CMC2, SPAST, DNAH7, RIT1, EMC3-AS1, AGO4, KXD1, JOSD2, SORT1, OR7D2, C20orf96, IMPG2, NOA1, TM2D2, TRIM68, MFAP1, CRIPTOP6, SEMA5B, XXYLT1, TMED7-TICAM2, IMPDH1,
RP11-515E23.1, MRM3, ZNF658B, ZNF408, RNASEL, NICN1, FFAR2, TREM1, IL6R, MBTPS2, ARB2A, TAF12, GAPVD1, SLC36A1, TBX6, SPECC1L-ADORA2A, NFAM1, MTF1, CCDC27, TMEM64, RP11-497H16.7, SMYD4, BTBD19, AC007040.11, GPHN,
POMT2, ACP2, WDR37, AGBL5, COQ7, EXD1, SNAPC2, ZNF876P, RASL11A, UST, ZBTB3, HTN1, NUDT16L2P, RPS4XP22, ZNF624, NAMPTP1, EID2, RPS7P11, MRPL45, BBS1, EPM2A, SPAG1, CCNJ, ZNF699, FOXK1,
EEF1DP3, ZNF684, LMOD3, PRTN3, ADGRE1, FAM217B, SETP5, MTRNR2L13, FSD2, PICK1, UPB1, TBXAS1, PCGF6, GSTCD, MKS1, CAMK1D, CTR9, DNM3, RP11-345J4.5, GPR85, IRS2, ADPRM, TMEM107, RP11-298I3.5, PHF21A,
DIPK1A, MMP25, RP11-295K3.1, IQSEC2, ZNF563, NSUN3, MAPK14, SAMD14, CHST5, ASB1, POC1B-GALNT4, MYCBPAP, DNAJC25, PTAFR, FAABTP, NIF3L1, COPS4, ZNF106, C19orf38, PALB2, GSDMC, TIPIN, ALG9, TBCCD1, ZGPAT,
CTAGE8, ZNF611, ZNF584, MAP2K6, TTC39A, ZNF296, RRAGB, NTAQ1, EGFLAM, LPGAT1, CTD-2554C21.1, SWI5, GAS7, CRIPT, AP5B1, DNAJC5, ZNF2, FLOT2, TMC7, ZDHHC12, RPL21, EEF1A1P5, SFXN4, SCLT1, LYSMD4
